Organism: Drosophila melanogaster
Source: FlyBase phenotype annotations (phenotypic class, or the anatomical structure affected)

Genes whose perturbation gives this phenotype (21):
- Cf2 (Chorion factor 2): Cf2<KG08941> PMID:18448314; Cf2<KG05342> PMID:18448314
- Col4a1 (Collagen type IV alpha 1): Col4a1<b-9> (adult stage, heat sensitive) PMID:31623094; Col4a1<DTS-L10> (adult stage, heat sensitive) PMID:31623094; Col4a1<b-17> (adult stage, heat sensitive) PMID:31623094; 5 more
- fliF (flightless F): fliF<2> PMID:6811687
- fliI (flightless I): fliI<5>; fliI<3> PMID:2113574
- flw (flapwing): flw<1> PMID:6811687; flw<2> PMID:6811687; flw<4> PMID:6811687; 1 more
- gnd (grounded): gnd<1> PMID:6811687
- Gyf (Gigyf): Gyf<MI00455> PMID:26086452
- Mhc (Myosin heavy chain): Mhc<L1736P> (adult stage) PMID:22370558; Mhc<E1570K> (adult stage) PMID:22370558
- mib2 (mind bomb 2): mib2<1> PMID:18216171
- mys (myospheroid): mys<ts93> PMID:6811687; mys<11> PMID:2225065
- Nuak (Nuak family kinase): Nuak<17289> (larval stage) PMID:32320396
- Rrp4 (Rrp4): Rrp4<c00021> (adult stage) PMID:31628467
- sls (sallimus): sls<Ket-14> (embryonic stage) PMID:10629221
- stv (starvin): stv<1> PMID:20060297
- tw (twisted): tw<unspecified> PMID:20644630
- up (upheld): up<Act88F.PM> PMID:15469415; up<3> PMID:6811687; up<1> PMID:17603127; 2 more
- vtw (vertical wings): vtw<1>; vtw<2> PMID:6811687
- wupA (wings up A): wupA<hdp-2> PMID:1908472; wupA<hdp-2> PMID:6811687; wupA<hdp-4> PMID:1908472; 2 more
- Zasp52 (Z band alternatively spliced PDZ-motif protein 52): Zasp52<Δ> PMID:18166658
- Zasp66 (Z band alternatively spliced PDZ-motif protein 66): Zasp66<CRISPR> (adult stage) PMID:31746737
- Zasp67 (Z band alternatively spliced PDZ-motif protein 67): Zasp67<CRISPR> (adult stage, progressive) PMID:31123042; Zasp67<CRISPR> (adult stage) PMID:31746737

Phenotype: Z disc
